Regulator: mmu-miR-297c-5p
Species: Mus musculus
Database: RegNetwork

Targets (270):
Sorcs3, Mctp2, Slc26a6, Psg27, Chic1, Kcnh5, Iars1, Nrf1, Vldlr, Nrxn1, Birc6, Csmd3, Dnajb12, Arrdc3, Ipo9, R3hdm2, Trps1, Pla2g4a, Armc8, Fyn, Usp37, Zfyve26, Prrg2, Trappc6b, Tsc22d3,
Irx5, Lcn10, Fam149b, Usp25, Zfp518b, Mras, Pcolce2, Cul5, Gjb6, Cdc14a, Bcl11b, Elavl4, Fmn1, Gfra2, Lpl, Ntrk3, Ptprg, Adnp, Krit1, Pcdh8, Inpp4a, Catsperg1, Lrrc42, Top2b, 1700010I14Rik,
Fezf1, Etf1, Adamtsl3, Mef2c, Jun, Srek1, Rtn3, Ppp2r5c, Brinp2, Ccdc50, Wdr44, Snap91, Kcns3, Dbf4, Prl8a6, Oxgr1, Baz2b, Npas3, Glcci1, Gabpb2, Slc4a4, Tnrc6b, Ankrd44, Nr3c2, Ppp4r2,
Tfap2b, Satb2, Lamp2, Ssxb10, Cadm2, Insm1, Arhgef11, Mef2a, Srgap3, Tulp4, Mill1, Cdh11, Jmjd1c, Arl13a, Dhx9, Ypel3, Fhod3, Abhd3, Eif5b, Ceacam20, Nufip2, Pbx3, Psg21, Rnf138, Nebl,
Ssbp2, Gpr6, Kansl1l, Gabrb2, Nin, Xrcc4, Mapk6, Picalm, Slc1a6, Ssxb13, Prmt8, Lrrc40, Tubgcp5, Eloa, Lrch1, Dcx, Grin2b, Epc1, Dnmt3a, Papola, Htr2c, Ccser1, Smoc2, Camkk1, Sarnp,
Serpina3a, Adam9, Eif4enif1, Pik3c2a, Elavl2, Galnt12, Aff4, Arhgap26, Pappa, Txlnb, Dusp16, Msh6, Hsf1, 2010106E10Rik, Tbx18, Zeb2, Irag1, Sv2a, Arih1, Zfp462, Fndc3b, Mmp20, Tbc1d19, Defb1, Btbd3,
Hivep2, Pcsk2, Odz2, Vegfa, Zswim6, Kcna1, Cpn1, Celf2, Ap1s2, Tbx2, Sip1, Itpr1, Homer1, Maml2, Selenof, Rai1, Fkbp4, Atg4a, Zfp36l1, Kif2a, Sipa1l2, Tcf7l2, Rfx3, Mbtps2, Ott,
Hnrnph1, Atl1, Slitrk1, Slc6a1, Tmc2, Thap1, Crebrf, Ormdl2, Ankhd1, Ypel5, Dlk1, Cdk8, Ddx3x, Ncam2, Tns1, Mtf2, Vamp1, Srsf2, Ctnnd2, Mbnl2, Slco3a1, Strip1, Gpr101, Etv3, Prkaa2,
Phtf1, Mtrex, Cdk13, Larp4, Kmt5a, Atrn, Plcb1, Ntf3, Ssxb2, Azin1, Trf, Pced1a, Fcrla, Kdf1, Atg5, Arl5a, Opcml, Zfyve16, Alg5, Rrad, Nsd2, Fam241a, Dlgap1, Ibsp, Steap3,
Qrich1, Tfip11, Rnf220, 1700028K03Rik, Mast1, Magi1, Creb1, Fcer1a, Gm5168, Cttnbp2, Slc20a2, Snrpb, Gk, Lcorl, Orai1, Slc25a21, Ash1l, Clec4d, Slc10a7, Ssxb1, Slc35d3, Spata24, C77370, Slmap, Fam110b,
Uck2, A930018P22Rik, Fyb1, BC013529, Dlgap4, Psph, Adk, Klhl29, Cend1, Prpf38b, Tmem47, Gtf2h1, Wbp1, Zdhhc5, Olfm3, Nup37, Slc1a2, Tcerg1, Tceal9, Ric8b
